X-linked agammaglobulinemia
Homo sapiens, Enrichr library Rare Diseases AutoRIF ARCHS4 Predictions

Set type: genes associated with a disease
Resource: https://amp.pharm.mssm.edu/geneshot/

Genes (200):
LILRB2, TGFB1, GNAI2, RNF166, NOD2, IL17RA, TNFRSF1B, RASAL3, MPEG1, TNFRSF14, IRF1, VSIR, PARP10, RIN3, GPSM3, TNIP1, UNC93B1, JAML, NCF2, RELB, TAP1, PSTPIP1, CD37, HLA-C, LRCH4,
RASSF5, LILRB1, DOCK2, BCL3, ADGRE2, ABCA7, UNC13D, APOBR, IL4R, ARHGAP9, MOB3A, SIRPB1, LITAF, STXBP2, TMC8, PIK3CD, HLA-B, HLA-A, NFAM1, SMAP2, ITGAL, RNF149, RPS6KA1, C5AR1, SH3BP1,
ARHGAP25, PARVG, GRK6, CFP, GRK2, PSD4, MYD88, SPI1, CD53, TRIM22, LCP2, ITGAX, FGR, ICAM3, NCF4, CORO1A, APBB1IP, TCIRG1, CCDC88B, IRF9, TBXAS1, NLRC5, DOK3, SUN2, NFKB2,
MYO1G, ABTB1, PTAFR, PLEKHO1, LSP1, ARHGAP27, BTN3A1, ARHGEF1, MYO9B, COTL1, CD48, TLR2, RASGRP2, HLA-E, DPEP2, CSF2RB, ADAM8, SASH3, STAT6, IL10RA, LCP1, PIK3R5, INPP5D, VASP, CDC42SE1,
SBNO2, AP5B1, CTSS, IL16, PTK2B, TRIM25, AOAH, PLCB2, FGD3, CYTH1, PRKCD, LYN, TAGAP, PTPN6, SIGLEC9, NCF1C, CCR1, TBC1D10C, WAS, LILRA6, PIK3AP1, CSK, LIMD2, TYMP, STK40,
NCF1B, THEMIS2, EFHD2, LGALS9, MX2, LILRB3, WIPF1, ATG16L2, SIPA1, MAN2B1, FERMT3, PPP1R18, ZDHHC18, PILRA, ARAP1, GBP2, EVI2B, RELT, ARHGAP45, ALOX5, RHOG, HCLS1, HCK, PPM1M, RAPGEF1,
MYO1F, SLC15A3, KLF13, SYK, ADCY7, PTPRC, CORO7, SECTM1, OSCAR, ARHGAP30, STX11, ARHGAP4, FMNL1, CYTH4, SELPLG, ADGRE5, NBEAL2, LRRC25, ELF4, MGAT1, NCF1, DOCK8, RGS14, VAV1, RUNX3,
IL6R, NADK, AKNA, IKZF1, PLEKHO2, ARRB2, TYK2, RAC2, TLR8, SHKBP1, FPR1, GMIP, JAK3, CD4, IRF5, TMC6, DEF6, TFEB, NCKAP1L, LAPTM5, DENND1C, RIPOR2, CYBA, EHBP1L1, CYBC1
